GO term: pH reduction
Species: Homo sapiens
Database: Gene Ontology annotations
Description: Any process that reduces the internal pH of an organism, part of an organism or a cell, corresponding to an increase in hydrogen ion concentration.
Identifier: GO:0045851
Synonyms: acidification
Parent terms: is a regulation of pH
Aspect: biological process
Evidence codes: IEA electronic annotation; IMP mutant phenotype

Genes annotated directly (3):
- ATP4B (ATPase H+/K+ transporting subunit beta): involved in, IEA
- ATP6V1B1 (ATPase H+ transporting V1 subunit B1): involved in, IMP PMID:16769747; IMP PMID:20622307
- SLC4A3 (solute carrier family 4 member 3): involved in, IMP PMID:29167417
